Organism: Homo sapiens
Source: miEAA, GO Annotations indirect mature

microRNAs (34):
hsa-miR-124-3p hsa-miR-1255a hsa-miR-1255b-5p hsa-miR-127-5p hsa-miR-128-3p hsa-miR-1287-5p hsa-miR-1301-3p hsa-miR-15a-5p hsa-miR-15b-5p hsa-miR-16-5p hsa-miR-195-5p hsa-miR-2682-5p hsa-miR-27a-3p hsa-miR-320a-3p hsa-miR-320e hsa-miR-324-3p hsa-miR-34b-5p hsa-miR-3714 hsa-miR-375-3p hsa-miR-3928-5p hsa-miR-3978 hsa-miR-4484 hsa-miR-449c-5p hsa-miR-4712-3p hsa-miR-548an
hsa-miR-6134 hsa-miR-617 hsa-miR-6744-5p hsa-miR-6768-3p hsa-miR-6806-3p hsa-miR-7-5p hsa-miR-7151-5p hsa-miR-8083 hsa-miR-936

microRNA set: cytoplasmic side of late endosome membrane (GO:0098560)
